ZNF333 (zinc finger protein 333)
Homo sapiens, ChEA3 tissue library, colon

Content: genes co-expressed with the factor in samples of this tissue

Co-expressed genes (300):
CYP46A1, CFAP69, TOGARAM2, MAGI2, KLRD1, FGF13, TCTN1, ASPA, ERVW-1, SCRG1, CFAP221, CCDC30, CCDC144A, PPP5D1P, SLC1A6, CTD-2554C21.2, GTF2IP7, FBXO15, CYB5R5, CACNA1A, CFAP251, PKD1L2, WHAMMP2, KIR3DX1, TRAPPC3L,
ADAM32, NXNL2, HTN1, AP002962.1, POU5F2, ZNF471, UNC80, NFX1, MCF2L2, ZC3H11D, PLEKHD1, TIGD1, SSTR2, KCNB1, ZNF37BP, CLN5, TTC7B, GALR1, TPH2, SPTLC3, TMC2, CCDC169, WHAMMP3, ZNF780A, TCAF2,
KIF6, EFCAB6, SPATA6L, INTU, RP11-169L17.3, ZNF493, SLC7A14, CCDC122, TMEM213, GPR137C, ZNF445, SLFN12L, ABCA9, ZNF382, HNRNPA1P54, EPPIN, UNC13C, NANOG, PCDHA4, AC008072.1, FAM228B, ZNF542P, KYNU, RP11-484L7.2, OPRM1,
WTIP, NEGR1, CACNB4, NTRK3, AKR1B15, LDHAL6CP, HTRA4, KLF8, ZSCAN30, RP5-1000K24.2, DYNAP, PGBD2, RILPL1, SRD5A1, RHD, GLB1L3, PARP15, ZNF667, SLITRK5, KCNV1, CA5B, CTCFL, RGSL1, RP11-386I23.1, ZNF891,
TMPRSS11B, L2HGDH, RPS4XP5, ZFP82, POTEC, KIAA2012, DELEC1, C2orf92, IQCF3, ARHGAP28, PINLYP, RP11-44F14.1, CFAP107, ZNF626, MGAT4C, CSMD3, ZDHHC15, CCL16, KCNA7, ZKSCAN3, AP003068.18, FAM47E, DRC8, ZYG11A, SEC14L6,
CCDC38, FAM227A, YWHAQP5, CYP4F8, TRMT9B, TECRL, SCD5, GRM6, RP11-574M7.1, SCART1, LCLAT1, BSND, ZNF225, ANKRD20A19P, OLA1P3, PDE11A, FAM241A, PLA2G2C, CPAMD8, CASP14, TTC34, HYDIN, LINC02898, PLEKHA5, ANKRD20A3P,
ZNF562, CFL1P1, SLC19A4P, RP11-58E21.1, TEX35, GADL1, SLC22A25, ADAMTS16, AP4S1, ZFP42, TPTE2P2, XKR5, SULT1C5P, APOL4, TEX9, AC008132.13, GLIPR1L2, WDR17, TCF23, ATP5F1AP10, CTB-167G5.6, GRM1, SZT2, PGBD4, ZNF527,
FBXW12, ZNF37A, TNFRSF9, OR7D2, SLC25A45, MYCBPAP, CFAP92, VWA5B1, ANKLE1, ZNF480, STK33, A2ML1, RP11-453N18.1, ZNF99, ST8SIA5, KCNMB3, FAM186A, OR11A1, SUCLG2P4, TP63, ZNF835, PATE4, RDH16, MTRFR, RP11-74M13.4,
AL023806.1, CFAP74, C2orf81, EFCAB12, TNR, AP006285.1, AP006285.2, GCSAML, GTF2IP11, HRH4, CYP1A2, CEP43, RP11-354K4.1, BEND2, ADGRD2, ZNF774, ZNF419, ACBD7, CRPPA, NPAP1, RP11-402K9.1, ZNF675, SLC4A8, ZNF268, LPIN1,
NPFFR1, CEP89, EFCAB3, CNR2, TPRXL, TBC1D7, SFXN2, FRK, PRDM5, DENND2C, AC004076.7, CCDC144BP, MTO1, PLA2G4D, PLEKHA1, AC000367.1, FRRS1L, ZNF568, ZNF670-ZNF695, ZNF826P, SLC16A10, SAG, ADCY2, SLC24A2, MORN3,
ATAD3C, PRDM14, GSTT4, CACNG8, CDC20B, FBXO24, ZNF26, ZNF383, PPM1K, DNAL1, NOS1, C12orf60, EYS, DMC1, EML6, BTBD7P1, MPPED2, BEND6, SLC4A5, MYO15A, C2CD3, TMEM116, SCAND2P, SLC47A1, RP11-455G16.1,
ZNF559, SHISA9, SV2B, XRCC2, KAT7, ACOXL, ZFP14, SIGLEC15, ZBTB8B, RP11-749H20.3, CNGB1, ANKRD18B, USP8, ASB18, ZNF829, RP11-358L22.2, METTL6, APELA, CTD-2206N4.4, ZNF285, RP11-646I6.3, ZNF470, RP11-484L7.1, DNMT3A, RPH3A
